Transcription factor: ZBTB48 (zinc finger and BTB domain containing 48)
Species: Homo sapiens
Database: ChEA3 tissue library, lymphatic
Content: genes co-expressed with the factor in samples of this tissue

Co-expressed genes (300):
CDK5RAP3, ZNF692, HDAC10, PILRB, ZNF513, TAFAZZIN, CLK2, FASTK, TRAPPC14, AP5Z1, DUS1L, ATP13A1, INO80E, CXXC1, YJU2B, DDX51, NSUN5P2, ULK3, FBXL6, SNRNP70, NPEPL1, MAPK8IP3, APBB3, RHOT2, TRMT1,
LRP5L, ZFYVE27, KLHDC4, SYMPK, IRF3, GLI4, SRRT, CPT1B, PITPNM1, AGER, QTRT1, SIRT7, CCM2, CDK10, UPK3BL1, ZFTRAF1, TBC1D3L, TAF1C, KIFC2, DDX56, MTHFSD, DXO, RANBP3, SPOUT1, TMEM175,
DPH7, WASH2P, ATAD3B, UCN, KLHL17, ANAPC2, PRR22, MZF1, DPP7, PCED1A, ATG4B, ZNF76, CALML6, PABPC1L, CDK11A, FHIP2B, GRIPAP1, FAM156B, CENPT, NFKB2, TMEM86B, TBC1D17, PTOV1, TUBGCP6, AKAP17A,
ARFGAP1, POLRMT, HDAC6, CCDC159, ZACN, LUC7L, WASH7P, FO538757.1, INTS11, WDR6, TMUB1, RP11-231C14.4, PPIL2, ZNF276, RECQL5, DHX34, POLM, IDUA, NSUN5P1, KAT2A, ZMIZ2, SH2B1, TNFRSF14, ARRDC1, E4F1,
TELO2, USF1, ENTR1, CCNL2, CHKB, SLC35H1, LRSAM1, WASH6P, TRMT2A, CHKB-CPT1B, CCS, MOGS, MAP3K10, CAPN10, EME2, TYSND1, TTLL3, ZGLP1, AKAP8L, NPIPB5, KRI1, VARS2, TMEM198B, LMF2, CTBP1,
FOXRED1, SIRT3, DCAF15, SHARPIN, PRR14, GDI1, PPP6R2, RP11-514P8.6, FCHO1, FAM193B, CYBA, SNAPC4, SELENOO, NOXA1, AHSA2P, GET4, CIAO3, ACADVL, PEX6, STX10, MIGA2, ADCK5, ARHGAP4, PRKRIP1, PNKP,
CAPS, RANBP10, CPSF4, PYCR2, DNAJC4, DENND4B, INPPL1, PABPN1, RNPEPL1, NADSYN1, D2HGDH, CRTC2, GTPBP3, LTB4R, NIT1, FCSK, TCF25, ANO9, AC145212.2, CFAP144P1, XAB2, RFNG, COG4, ANKRD13D, PELP1,
KYAT1, CARS2, MICAL1, ENGASE, TYK2, WASH3P, IGSF8, DUS3L, CC2D1A, LTO1P1, CCDC61, SCRN2, HEXD, DDX41, DENND1C, LZTR1, NAT9, TMEM259, HAGHL, FAM229A, ARHGEF1, NDUFV1, NOP2, IFFO1, ARRDC2,
NPIPB11, ASPSCR1, KMT2B, RP11-435I10.3, CCDC88B, SUPT5H, FAM50A, SAP25, SYTL1, IGHMBP2, ABCB8, SHFL, ENO3, TCIRG1, TRIM11, RXRB, RUSF1, MAP2K2, MTG1, CCDC137, GOLGA8B, MRPL55, LRCH4, AMDHD2, SLC25A28,
SPG7, CLASRP, RSAD1, CCHCR1, TRABD, B3GAT3, DEF6, TLE5, LLGL2, RBM6, PLA2G4B, POLL, MBD1, FBRSL1, ZNF266, CCDC78, WDR91, NPIPA1, TSNARE1, SCNN1D, ZDHHC8, RNF31, ASIC3, FBXO44, MAP4K1,
MRPS25, CHTF18, B4GALT7, GMPPA, FAHD2CP, PUS1, KB-226F1.4, ANKK1, GTPBP6, RBM10, GOLGA8A, NFATC2IP, GIGYF1, MRPL38, RP11-2C24.9, NOC4L, LRRC14, OXER1, PSMG3, STAT6, ATG4D, ZNF707, VN1R51P, NISCH, CBLN3,
ZBTB7B, ACBD4, TSC22D4, PYGO2, RP5-882O7.1, PARP10, CAPN15, SNRPA, IKBKG, COQ4, CC2D1B, PIGQ, CARMIL2, C6orf136, RASSF7, RAB4B, CSNK1D, WASHC1, OXLD1, R3HDM4, MAN2C1, STX16, TRAF2, BUD23, TOP3B
